Set: LRCH4
Species: Homo sapiens
Database: Harmonizome dataset Pathway Commons Protein-Protein Interactions
Description: leucine-rich repeats and calponin homology (CH) domain containing 4. This gene encodes a protein that contains leucine-rich repeats (LRR) at its amino terminus and that is known to be involved in ligand binding. The carboxyl terminus may act as a membrane anchor. Identified structural elements suggest that the encoded protein resembles a receptor. [provided by RefSeq, Jul 2008] (NCBI Entrez Gene Database, 4034)
Link: http://www.ncbi.nlm.nih.gov/gene/4034
Set type: interacting protein
Association: protein-protein associations from low-throughput or high-throughput protein-protein interaction data
Measurement: association by data aggregation

Genes (502):
ABR, ACAP2, ACOT11, ACTN4, ADAM10, ADRM1, AGK, AHNAK, AIDA, AKT1S1, ANKRD11, ANXA1, ANXA11, ANXA2, ANXA3, ANXA4, ANXA5, ANXA6, ANXA7, ANXA9, AP1G1, AP1M2, AP2A1, AP2B1, AP3D1,
ARAP1, ARCN1, ARF1, ARF4, ARHGAP35, ARHGAP8, ARHGEF10L, ARL1, ARL2, ARL6IP1, ARL8A, ASAH1, ASPSCR1, ATG5, ATG7, ATM, ATP6V0C, ATP6V0D1, ATP6V1A, ATP6V1B2, ATP6V1C1, ATP6V1C2, ATP6V1D, ATP6V1E1, ATP6V1G1,
ATP6V1H, BAZ1A, BAZ1B, BCAP29, BCAP31, BCCIP, BET1, BIN1, BLOC1S5, BLOC1S6, BRMS1, CA8, CAB39, CACYBP, CADPS2, CALR, CANX, CASK, CCDC50, CCND1, CDC42, CDC42BPB, CDC5L, CDIPT, CDK1,
CDK4, CDK5, CDKN2A, CENPV, CFL1, CHD3, CHD4, CHMP1A, CHMP1B, CHMP2A, CHMP5, CHP1, CISD2, CKAP5, CLTA, CLTC, CNN2, CNPY3, COG3, COG4, COMMD3, COPB1, COPB2, COPE, COPG1,
COPZ1, CPNE1, CPNE3, CSNK1A1, CSNK2A2, CTNNB1, CTNND1, DCTN2, DCTN3, DDX3X, DGKK, DGKQ, DIAPH1, DIDO1, DNAJA2, DNM2, DNMBP, DOCK1, DOCK5, DOCK6, DOCK7, DST, DUSP3, DYNC1H1, DYNC1I2,
DYNC1LI2, E2F1, ECSIT, EHD1, EHD4, EIF2B1, EIF2B2, EIF2B3, EIF2B4, EIF2B5, EIF2D, ELMO3, EPB41L2, EPHA2, EPS8, EPS8L2, EPS8L3, ERGIC1, ERGIC3, ERLIN1, ERLIN2, EXOC1, EXOC2, EXOC3, EXOC4,
EXOC5, EXOC6, EXOC7, EXOC8, FGD4, FLNB, FLOT1, FNBP1L, FRMPD3, GAA, GBF1, GDI2, GIGYF2, GLYR1, GNA11, GNAI1, GNAI2, GNAI3, GNAS, GNB1, GOLIM4, GOLPH3, GOPC, GOSR1, GOSR2,
GPRC5A, GRB2, GRIPAP1, GSK3B, GTF2B, HCFC1, HGS, HLA-C, HNRNPA1, HNRNPH1, HNRNPU, HOOK1, HSPA1B, HTT, IFIT1, IFIT3, ILKAP, IPCEF1, IQGAP1, IQGAP2, IQGAP3, IST1, JAK1, KIF1A, KIF20B,
KIF2A, KIF4A, KIF5B, KIFC1, KLC1, KLC2, KLC4, KPNA2, LAMP1, LGMN, LGR5, LIN7C, LMO7, LPCAT1, LRP10, MAD2L1, MAP2K3, MAP2K4, MAPK1, MAPK14, MAPK3, MAPK7, MAPK8, MAPK8IP3, MAPKAPK3,
MAPRE1, MARK2, MAX, MCM2, MDFI, MOSPD2, MTOR, MVP, MYH9, MYO7B, MYOF, NAPG, NCAPG, NIBAN2, NRAS, NRBP1, NSF, NSMCE3, NUDC, NUP50, OGT, OSBP, OSBPL10, PDCD4, PDCD6,
PDCD6IP, PDS5A, PDS5B, PGAM5, PHB1, PHB2, PIK3C2B, PIK3R1, PIN1, PITPNA, PITPNB, PKN2, PLA2G4A, PLA2G4B, PLEC, PLEK2, PLEKHA2, PLEKHA5, PLEKHA7, PLEKHF2, PLEKHG3, PLEKHH1, PLIN3, PLS1, PML,
PPM1A, PPP1CA, PPP1CB, PPP1R7, PPP1R9B, PPP2CA, PPP4R3A, PPP5C, PRAF2, PRKAB1, PRKAG1, PRKAR2A, PRKCD, PRKDC, PSEN1, PTK2, PTP4A1, PTPN1, RAB10, RAB11B, RAB13, RAB14, RAB17, RAB18, RAB19,
RAB1A, RAB21, RAB23, RAB2A, RAB33B, RAB35, RAB3GAP1, RAB43, RAB5A, RAB5B, RAB5C, RAB6A, RAB7A, RAB8A, RAB9A, RABAC1, RABEP1, RABL3, RABL6, RAC1, RACGAP1, RACK1, RALA, RALB, RAN,
RANBP1, RANBP17, RANGAP1, RAP1A, RAP1GDS1, RAP2B, RAPGEF4, RASL11A, RBBP6, RBBP7, RBX1, RFC1, RHEB, RHOA, RHOT1, RHOT2, RIF1, RIMS1, RINT1, RMND1, RPS6KA5, RRAS2, RSF1, RSU1, RTN3,
RTN4, SACM1L, SAP130, SAP25, SAP30, SAR1A, SCAMP1, SCAMP2, SCAMP3, SCARB2, SCFD1, SCFD2, SCP2, SDF4, SEC22B, SEC23A, SEC31A, SEC61A1, SEC61B, SEH1L, SEL1L, SEPTIN10, SEPTIN11, SEPTIN14, SEPTIN2,
SEPTIN7, SEPTIN8, SEPTIN9, SFT2D3, SGK3, SHB, SIGMAR1, SIN3A, SIN3B, SKP1, SLC25A33, SLC30A9, SMAD2, SMAD4, SMC1A, SMC2, SMC3, SMC4, SNAP23, SNF8, SNPH, SNX1, SNX12, SNX13, SNX14,
SNX2, SNX3, SNX4, SNX5, SPECC1L, SPTBN1, STAG1, STAM, STAMBPL1, STARD10, STARD5, STAT1, STAT3, STEAP3, STOML2, STX12, STX16, STX17, STX18, STX3, STX4, STX5, STXBP2, STXBP3, SUGT1,
SWAP70, SYK, SYNE2, SYNJ2BP, TADA2A, TAF1, TAGLN2, TAP1, TAP2, TBC1D4, TEC, TFRC, TJP1, TJP2, TLN1, TLN2, TM9SF1, TMED10, TNFAIP8, TOM1, TP53BP2, TPX2, TRAPPC3, TRAPPC4, TRIM24,
TRIM28, TRRAP, TTLL12, TXLNA, TXLNG, UCHL3, UHRF1, ULK3, UNC93B1, URGCP, USE1, USH1C, USP8, USP9X, VAC14, VAMP3, VAMP7, VAMP8, VAPA, VAPB, VASP, VAV2, VIPAS39, VPS16, VPS18,
VPS25, VPS26A, VPS28, VPS29, VPS33A, VPS33B, VPS35, VPS36, VPS37B, VPS4A, VPS4B, VPS51, VTA1, VTI1A, WASF2, WASHC2A, WASL, XPO1, XPO4, XPO7, XPOT, ZC3HAV1, ZFPL1, ZFYVE1, ZW10,
ZWILCH, ZWINT
